MP_MICROCYTIC_ANEMIA
Mus musculus, MSigDB 2026.2.Mm, Mammalian Phenotype Ontology

a reduction in the mean total mass of erythrocytes in which the remaining circulating erythrocyte corpuscular volume is smaller than normal; most commonly due to iron deficiency but also sickle cell disease and other conditions that result in hemoglobin synthesis failure or insufficiency

Exact source: MP:0002810

Members (27):
- Kcne2 (potassium voltage-gated channel, Isk-related subfamily, gene 2)
- Tfrc (transferrin receptor)
- Il10 (interleukin 10)
- Tal1 (T cell acute lymphocytic leukemia 1)
- Slc11a2 (solute carrier family 11 (proton-coupled divalent metal ion transporters), member 2)
- C9orf72 (C9orf72, member of C9orf72-SMCR8 complex)
- Slc4a1 (solute carrier family 4 (anion exchanger), member 1)
- Steap3 (STEAP family member 3)
- Prkab1 (protein kinase, AMP-activated, beta 1 non-catalytic subunit)
- Kit (Kit proto-oncogene receptor tyrosine kinase)
- Cpox (coproporphyrinogen oxidase)
- Picalm (phosphatidylinositol binding clathrin assembly protein)
- Nckap1l (NCK associated protein 1 like)
- Spta1 (spectrin alpha, erythrocytic 1)
- Dnm2 (dynamin 2)
- Uros (uroporphyrinogen III synthase)
- Fech (ferrochelatase)
- Cp (ceruloplasmin)
- Hmox1 (heme oxygenase 1)
- Tent5c (terminal nucleotidyltransferase 5C)
- Tmprss6 (transmembrane serine protease 6)
- Jak1 (Janus kinase 1)
- Ank1 (ankyrin 1, erythroid)
- Atp4a (ATPase, H+/K+ exchanging, gastric, alpha polypeptide)
- Ireb2 (iron responsive element binding protein 2)
- Exoc6 (exocyst complex component 6)
- Slc40a1 (solute carrier family 40 (iron-regulated transporter), member 1)
